Organism: Danio rerio
Source: Alliance of Genome Resources curated wild-type expression
Aspect: zebrafish anatomy

Genes expressed here (70):
- anos1a (anosmin 1a): (Adult, RNA in situ) PMID:22472058
- anos1b (anosmin 1b): (Adult, RNA in situ) PMID:22472058
- atxn7 (ataxin 7): (Adult, RNA in situ) PMID:23226359
- auts2a (activator of transcription and developmental regulator AUTS2 a): (Juvenile:Days 30-44, RNA in situ) PMID:28626003
- bsx (brain specific homeobox): (Larval:Protruding-mouth, RNA in situ) PMID:32581684; (Larval:Day 4, RNA in situ) PMID:32581684
- cadm1a (cell adhesion molecule 1a): (Adult, RNA in situ) PMID:18095341
- cadm2a (cell adhesion molecule 2a): (Adult, RNA in situ) PMID:18095341
- cadm3 (cell adhesion molecule 3): (Adult, RNA in situ) PMID:18095341
- creb1a (cAMP responsive element binding protein 1a): (Adult, immunohistochemistry) PMID:17531969
- cyp11a1.1 (cytochrome P450 family 11 subfamily A member 1, tandem duplicate 1): (Adult, RNA in situ) PMID:29486070
- cyp11a1.2 (cytochrome P450 family 11 subfamily A member 1, tandem duplicate 2): (Adult, RNA in situ) PMID:29486070
- cyp11c1 (cytochrome P450, family 11, subfamily C, polypeptide 1): (Adult, RNA in situ) PMID:29486070
- cyp17a1 (cytochrome P450 family 17 subfamily A member 1): (Adult, RNA in situ) PMID:29486070
- cyp17a2 (cytochrome P450, family 17, subfamily A, polypeptide 2): (Adult, RNA in situ) PMID:29486070
- cyp21a2 (cytochrome P450 family 21 subfamily A member 2): (Adult, RNA in situ) PMID:29486070
- fbrsl1 (fibrosin like 1): (Juvenile:Days 30-44, RNA in situ) PMID:28626003
- fdx1 (ferredoxin 1): (Adult, RNA in situ) PMID:29486070
- fdx1b (ferredoxin 1b): (Adult, RNA in situ) PMID:29486070
- foxb1a (forkhead box B1a): (Hatching:Long-pec, RNA in situ) PMID:32581684
- gad1b (glutamate decarboxylase 1b): (Adult, RNA in situ) PMID:19673006
- gfod1 (Gfo/Idh/MocA-like oxidoreductase domain containing 1): (Adult, RNA in situ) PMID:32197942
- gfod2 (Gfo/Idh/MocA-like oxidoreductase domain containing 2): (Adult, RNA in situ) PMID:32197942
- ghsra (growth hormone secretagogue receptor a): (Adult, RNA in situ) PMID:20138234
- ghsrb (growth hormone secretagogue receptor b): (Adult, RNA in situ) PMID:20138234
- gnaq (G protein subunit alpha q): (Adult, immunohistochemistry) PMID:36437928
- grid2 (glutamate ionotropic receptor delta type subunit 2): (Adult, RNA in situ) PMID:17685489
- grm1a (glutamate metabotropic receptor 1a): (Adult, RNA in situ) PMID:23047810
- grm1b (glutamate metabotropic receptor 1b): (Adult, RNA in situ) PMID:23047810
- hsd3b1 (hydroxy-delta-5-steroid dehydrogenase, 3 beta- and steroid delta-isomerase 1): (Adult, RNA in situ) PMID:29486070
- hsd3b2 (hydroxy-delta-5-steroid dehydrogenase, 3 beta- and steroid delta-isomerase 2): (Adult, RNA in situ) PMID:29486070
- id2a (inhibitor of DNA binding 2a): (Adult, RNA in situ) PMID:26107416
- id3 (inhibitor of DNA binding 3): (Adult, RNA in situ) PMID:26107416
- id4 (inhibitor of DNA binding 4): (Adult, RNA in situ) PMID:26107416
- lepr (leptin receptor): (Adult, RNA in situ) PMID:19941865
- lhx5 (LIM homeobox 5): (Hatching:Long-pec, RNA in situ) PMID:32581684
- maoa (monoamine oxidase a): (Adult, RNA in situ) PMID:16917825
- mir92b (microRNA 92b): (Larval:Day 5, RNA in situ) PMID:17711588; (Adult, RNA in situ) PMID:17711588
- mtbl (metallothionein-B-like): (Adult, RNA in situ) PMID:26571427
- nlgn1 (neuroligin 1): (Adult, RNA in situ) PMID:20063411
- nlgn2a (neuroligin 2a): (Adult, RNA in situ) PMID:20063411
- nlgn2b (neuroligin 2b): (Adult, RNA in situ) PMID:20063411
- nlgn3a (neuroligin 3a): (Adult, RNA in situ) PMID:20063411
- nlgn3b (neuroligin 3b): (Adult, RNA in situ) PMID:20063411
- nlgn4xb (neuroligin 4 X-linked b): (Adult, RNA in situ) PMID:20063411
- nos1 (nitric oxide synthase 1 (neuronal)): (Adult, RNA in situ) PMID:28951000
- npb (neuropeptide B): (Larval:Protruding-mouth, RNA in situ) PMID:32581684
- nr1h3 (nuclear receptor subfamily 1, group H, member 3): (Adult, RNA in situ)
- opn6a (opsin 6, group member a): (Adult, RNA in situ) PMID:26450929
- opn6b (opsin 6, group member b): (Adult, RNA in situ) PMID:26450929
- opn7a (opsin 7, group member a): (Adult, RNA in situ) PMID:26450929
- opn7b (opsin 7, group member b): (Adult, RNA in situ) PMID:26450929
- opn7c (opsin 7, group member c): (Adult, RNA in situ) PMID:26450929
- opn7d (opsin 7, group member d): (Adult, RNA in situ) PMID:26450929
- opn8a (opsin 8, group member a): (Adult, RNA in situ) PMID:26450929
- opn8b (opsin 8, group member b): (Adult, RNA in situ) PMID:26450929
- opn8c (opsin 8, group member c): (Adult, RNA in situ) PMID:26450929
- otpa (orthopedia homeobox a): (Hatching:Long-pec, RNA in situ) PMID:32581684
- pcdh17 (protocadherin 17): (Adult, RNA in situ) PMID:25612302
- pcdh19 (protocadherin 19): (Adult, RNA in situ) PMID:25612302
- pcp4a (Purkinje cell protein 4a): (Larval:Day 5, RNA in situ) PMID:16506201; (Juvenile:Days 30-44, RNA in situ) PMID:16506201; 1 more
- ppp1r1b (protein phosphatase 1, regulatory (inhibitor) subunit 1B): (Adult, immunohistochemistry) PMID:27540357
- septin3 (septin 3): (Adult, RNA in situ) PMID:28261064
- septin5a (septin 5a): (Adult, RNA in situ) PMID:28261064
- septin5b (septin 5b): (Adult, RNA in situ) PMID:28261064
- septin8a (septin 8a): (Adult, RNA in situ) PMID:28414113
- trh (thyrotropin-releasing hormone): (Larval:Protruding-mouth, RNA in situ) PMID:32581684
- ucn1 (urocortin 1): (Adult, RNA in situ) PMID:17436299
- vip (vasoactive intestinal peptide): (Larval:Protruding-mouth, RNA in situ) PMID:32581684
- xgb (x globin): (Adult, immunohistochemistry) PMID:21949889
- zbtb18 (zinc finger and BTB domain containing 18): (Adult, RNA in situ) PMID:26107416

Structure: corpus mamillare
Brain structure which is located ventrolaterally to the caudal preglomerular nucleus and in the dorsomedial aspect of the caudal protrusion of the inferior lobe of the hypothalamus. From Neuroanatomy of the Zebrafish Brain.
Identifier: ZFA:0000334
Synonyms: mammillary body
Parent terms: is a anatomical entity; is a multi-tissue structure; part of caudal tuberculum
